Amaranthus retroflexus: curated Gene Ontology annotations
Source: UniProt-GOA
Evidence codes: IDA direct assay

defense response to Gram-positive bacterium (biological process, GO:0050830)
- Q5I2B2 (Antimicrobial peptide Ar-AMP): involved in, IDA PMID:16126239

defense response to fungus (biological process, GO:0050832)
- Q5I2B2: involved in, IDA PMID:16126239

chitin binding (molecular function, GO:0008061)
- Q5I2B2: enables, IDA PMID:16126239
